Kinase: MYLK2 (myosin light chain kinase 2)
Species: Homo sapiens
Database: KEA3, PhosphoSitePlus 2021 library
Content: substrates from PhosphoSitePlus

Substrates (1):
- MEF2C (myocyte enhancer factor 2C)
